Organism: Caenorhabditis elegans
Source: WormEnrichr library Coexpression Predicted GO Biological Process 2018
Set type: genes predicted for the term from their co-expression with genes already linked to it

Genes (200):
npp-19, gla-3, C17G10.1, plk-1, pgm-3, aos-1, daf-18, rad-51, rml-1, rga-3, pfn-1, asb-1, pgap-1, zif-1, marc-3, rpn-1, rpt-1, bath-42, ntl-2.2, tsp-12, dvc-1, ccnk-1, tbp-1, dhhc-6, cdd-2,
pie-1, metl-1, pas-6, nish-1, K12D12.5, tbg-1, apx-1, pold-1, rcor-1, nse-4, mel-26, pbs-4, rpn-5, puf-5, cdk-1, ZK524.4, ran-3, hrpk-1, cpna-3, spr-2, ptr-2, czw-1, npp-18, his-74, T09F3.2,
plk-2, snpc-1.2, ubc-9, inx-22, pas-5, gtf-2H3, gna-2, cdc-25.1, inx-14, asfl-1, eif-2A, npp-22, rars-2, sip-1, edc-3, chin-1, rpt-4, fath-1, usip-1, C04B4.2, ima-1, rpt-3, rpn-6.1, rpn-10, rpt-2,
mex-5, T13F2.2, pbs-6, hpr-17, ced-2, dscc-1, rpn-11, mdt-8, mei-1, samp-1, cas-2, ufd-3, cdc-48.1, srdf-3, vps-39, pqn-51, exo-3, usp-46, F52B5.2, rpt-5, fem-2, nse-1, sun-1, tbc-2, cutc-1,
ima-2, oma-2, zyg-11, ooc-3, plin-1, psf-1, ccz-1, hop-1, F44B9.8, F56F11.4, dhfr-1, rpn-3, ifet-1, daf-41, mex-6, cyb-2.1, C36A4.4, fem-3, rpn-7, vps-26, hrdl-1, tsen-54, mes-1, cec-10, pbs-7,
meg-4, glp-1, app-1, xpo-2, spn-4, pas-4, him-3, gpd-1, hxk-1, wago-4, rpn-8, uba-1, ran-4, par-5, ran-1, zipt-11, F26F2.7, drp-1, pgs-1, nasp-2, erl-1, pyk-1, ife-3, air-1, act-2,
pas-7, rpn-9, pbs-1, sucl-2, pigv-1, pbs-2, abi-1, gtf-2H2C, sqv-7, meg-2, pas-2, swah-1, nos-1, rnp-8, fsn-1, pbs-5, mex-1, elli-1, zipt-7.1, ari-1.4, pos-1, mre-11, rpn-13, cgh-1, meg-3,
puf-3, num-1, cyb-2.2, npp-9, C55B6.1, zipt-1, bath-41, puf-6, acl-9, gpd-4, tbc-20, acl-3, cpb-3, pbs-3, gld-3, wee-1.3, pas-1, mut-7, atx-3, meg-1, htp-1, zwl-1, pzf-1, cdc-7, tdpt-1

Gene list: proteasomal protein catabolic process (GO:0010498)
